axon guidance
Mus musculus, Gene Ontology annotations

The chemotaxis process that directs the migration of an axon growth cone to a specific target site in response to a combination of attractive and repulsive cues.

Identifier: GO:0007411
Synonyms: axon pathfinding
Parent terms: is a neuron projection guidance; part of axonogenesis
Child terms with annotated genes: motor neuron axon guidance (34); axon choice point recognition (9); corticospinal neuron axon guidance (2); corticospinal neuron axon guidance through spinal cord (1); retinal ganglion cell axon guidance (22); dorsal/ventral axon guidance (4); anterior/posterior axon guidance (6); dopaminergic neuron axon guidance (6); serotonergic neuron axon guidance (5); axon extension involved in axon guidance (9); chemoattraction of axon (4); chemorepulsion of axon (5); olfactory bulb axon guidance (1); commissural neuron axon guidance (15); sensory neuron axon guidance (3); interneuron axon guidance (10); sympathetic neuron axon guidance (5)
Aspect: biological process
Evidence codes: IBA biological aspect of ancestor; IDA direct assay; IEA electronic annotation; IGI genetic interaction; IMP mutant phenotype; ISO sequence orthology; NAS non-traceable author statement; TAS traceable author statement

Genes annotated directly (133):
- Plxna4 (plexin A4): acts upstream of or within, IMP PMID:15814794 | involved in, IBA
- Lama2 (laminin, alpha 2): acts upstream of or within, IGI with Matn2 PMID:19295126 | involved in, IBA
- Cntn2 (contactin 2): acts upstream of or within, IGI with Sema3a (occurs in spinal cord) PMID:18550718; IGI with L1cam (occurs in spinal cord) PMID:18550718; IMP (occurs in spinal cord) PMID:18550718 | involved in, IBA
- Ryk (receptor-like tyrosine kinase): involved in, IDA PMID:16116452; IMP PMID:16723543; TAS PMID:20004982
- Sema6a (sema domain, transmembrane domain (TM), and cytoplasmic domain, (semaphorin) 6A): involved in, NAS PMID:10993894; IMP PMID:16205717; IBA
- Gli3 (GLI-Kruppel family member GLI3): acts upstream of or within, IMP PMID:15065125; IMP (occurs in thalamus) PMID:20943929; IMP (occurs in cerebral cortex) PMID:20943929
- Sema6c (sema domain, transmembrane domain (TM), and cytoplasmic domain, (semaphorin) 6C): involved in, IBA; ISO
- Gap43 (growth associated protein 43): acts upstream of or within, IMP (occurs in diencephalon) PMID:10662636; IMP (occurs in optic nerve) PMID:10662636
- Gfra3 (glial cell line derived neurotrophic factor family receptor alpha 3): acts upstream of or within, IMP (occurs in submandibular gland) PMID:10482239; IMP PMID:12160745
- Ngfr (nerve growth factor receptor (TNFR superfamily, member 16)): acts upstream of or within, IMP PMID:11978834
- Unc5d (unc-5 netrin receptor D): acts upstream of or within, IGI with Flrt2 PMID:21673655 | involved in, IBA
- Slit2 (slit guidance ligand 2): acts upstream of or within, IGI with Slit1 PMID:11804571; IMP PMID:11804571; IDA PMID:12879062; IDA PMID:12954717; 3 more | involved in, IEA; ISO
- Mef2c (myocyte enhancer factor 2C): involved in, IMP PMID:30735130
- Scn1b (sodium channel, voltage-gated, type I, beta): acts upstream of or within, IMP (occurs in cerebellum) PMID:18354028
- Wnt3 (WNT family member 3): acts upstream of or within, IDA PMID:18716223
- Efnb1 (ephrin B1): acts upstream of or within, IMP PMID:11731465 | involved in, IBA
- Alcam (activated leukocyte cell adhesion molecule): acts upstream of or within, IMP (occurs in retina ganglion cell layer) PMID:15345243
- Ank3 (ankyrin 3, epithelial): acts upstream of or within, IMP PMID:15479642 | involved in, IBA
- Lmtk2 (lemur tyrosine kinase 2): acts upstream of or within, ISO PMID:15005709
- Chl1 (cell adhesion molecule L1-like): acts upstream of or within, IMP PMID:12391163
- Or8a1b (olfactory receptor family 8 subfamily A member 1B): acts upstream of or within, IGI with Ttc8 PMID:21646512
- Sema5a (sema domain, seven thrombospondin repeats (type 1 and type 1-like), transmembrane domain (TM) and short cytoplasmic domain, (semaphorin) 5A): acts upstream of or within, IMP PMID:12506007 | involved in, IBA
- Nectin1 (nectin cell adhesion molecule 1): involved in, ISO; IEA
- Lmx1a (LIM homeobox transcription factor 1 alpha): acts upstream of or within, IMP (occurs in neural tube roof plate) PMID:15183721
- Ttc8 (tetratricopeptide repeat domain 8): acts upstream of or within, IGI with Or10a4 PMID:21646512; IGI with Or8a1b PMID:21646512
- Crppa (CDP-L-ribitol pyrophosphorylase A): acts upstream of or within, IMP (occurs in parasympathetic nerve) PMID:23217742
- Unc5c (unc-5 netrin receptor C): acts upstream of or within, IGI with Satb2 (occurs in cerebral cortex neuron) PMID:23144223 | involved in, IDA PMID:22685302; IGI with Dscam PMID:22685302; IBA
- Epha6 (Eph receptor A6): involved in, IBA; IEA
- Apbb2 (amyloid beta precursor protein binding family B member 2): acts upstream of or within, IGI with Apbb1 (occurs in cerebral cortex) PMID:16407979
- Arx (aristaless related homeobox): acts upstream of or within, IMP PMID:15677725; IMP (occurs in telencephalon) PMID:17460091
- Sema3c (sema domain, immunoglobulin domain (Ig), short basic domain, secreted, (semaphorin) 3C): involved in, IDA PMID:17021275; IBA
- Edn1 (endothelin 1): involved in, IMP PMID:30735130
- Pla2g10 (phospholipase A2, group X): acts upstream of or within, ISO PMID:15927955
- Unc5b (unc-5 netrin receptor B): acts upstream of or within, ISO PMID:7903102 | involved in, ISO
- Shh (sonic hedgehog signaling molecule): acts upstream of or within, IDA (occurs in future spinal cord) PMID:12679031; IMP (occurs in retina) PMID:12756179; IMP PMID:15065125
- Palld (palladin, cytoskeletal associated protein): involved in, IEA
- Robo3 (roundabout guidance receptor 3): acts upstream of or within, IDA (occurs in future spinal cord) PMID:15084255; IGI with Robo1 (occurs in future spinal cord) PMID:15084255; IMP (occurs in future spinal cord) PMID:15084255; IMP (occurs in cerebellum primordium) PMID:15233918 | involved in, IMP PMID:25433640; IMP PMID:26586761; IDA PMID:30843071
- Evl (Ena-vasodilator stimulated phosphoprotein): involved in, NAS PMID:10945997; IBA
- Plxna3 (plexin A3): acts upstream of or within, IMP (occurs in trigeminal ganglion) PMID:11683995; IMP (occurs in dentate gyrus) PMID:11683995; IMP (occurs in hippocampus CA3) PMID:11683995
- Ablim1 (actin-binding LIM protein 1): acts upstream of or within, IDA PMID:11163266
- Otx2 (orthodenticle homeobox 2): involved in, ISO
- Myh10 (myosin, heavy polypeptide 10, non-muscle): acts upstream of or within, IMP PMID:15880105
- Ntf3 (neurotrophin 3): acts upstream of or within, IDA (occurs in dorsal root ganglion) PMID:15550985; IMP (occurs in dorsal root ganglion) PMID:15550985; IMP (occurs in skeletal musculature) PMID:15550985; IMP (occurs in vestibulo-cochlear ganglion) PMID:8861722
- Epha7 (Eph receptor A7): involved in, IBA; IEA
- Foxd1 (forkhead box D1): acts upstream of or within, IMP (occurs in optic chiasma) PMID:15509772
- Ntn1 (netrin 1): acts upstream of or within, IMP PMID:10908620; IDA PMID:12051827; IDA PMID:12679031; IMP (occurs in spinal cord) PMID:16481423; 2 more
- Sema6b (sema domain, transmembrane domain (TM), and cytoplasmic domain, (semaphorin) 6B): involved in, IMP PMID:20484647; IBA
- Neurog2 (neurogenin 2): acts upstream of or within, IMP (occurs in thalamus) PMID:12895419; IMP (occurs in cerebral cortex) PMID:12895419; IMP (occurs in forebrain) PMID:15328020
- Nrp1 (neuropilin 1): acts upstream of or within, IMP (occurs in dorsal root ganglion) PMID:12852851; IMP (occurs in spinal nerve) PMID:12852851; IMP (occurs in cranial nerve) PMID:12852851; IMP (occurs in hippocampus) PMID:12852851; 4 more | involved in, IEA; IBA
- Atoh1 (atonal bHLH transcription factor 1): acts upstream of or within, IMP (occurs in inner ear) PMID:16145671
- Cdh4 (cadherin 4): acts upstream of or within, IDA (occurs in forebrain) PMID:14586016
- Epha4 (Eph receptor A4): acts upstream of or within, IMP PMID:12649481; IGI with Satb2 (occurs in cerebral cortex neuron) PMID:23144223 | involved in, IBA; IEA
- Nr4a3 (nuclear receptor subfamily 4, group A, member 3): acts upstream of or within, IMP (occurs in hippocampus pyramidal cell layer) PMID:15456880
- Gas1 (growth arrest specific 1): acts upstream of or within, IMP (occurs in neural tube) PMID:17504941
- Lhx2 (LIM homeobox protein 2): acts upstream of or within, IMP (occurs in telencephalon) PMID:17493606 | involved in, IMP PMID:22457488
- Fezf1 (Fez family zinc finger 1): acts upstream of or within, IMP (occurs in olfactory lobe) PMID:16540508
- Flot1 (flotillin 1): acts upstream of or within, ISO
- Gata3 (GATA binding protein 3): acts upstream of or within, IMP PMID:11135239
- Drgx (dorsal root ganglia homeobox): acts upstream of or within, IMP (occurs in barrel cortex) PMID:12917357; IMP (occurs in secondary somatosensory cortex) PMID:12917357; IMP (occurs in ventral posterior thalamic group) PMID:12917357
- Gdf7 (growth differentiation factor 7): acts upstream of or within, IDA PMID:12639970
- L1cam (L1 cell adhesion molecule): acts upstream of or within, IMP PMID:12533613; IGI with Cntn2 (occurs in spinal cord) PMID:18550718; IGI with Sema3a (occurs in spinal cord) PMID:18550718; IMP (occurs in spinal cord) PMID:18550718; 1 more | involved in, ISO
- Dpysl5 (dihydropyrimidinase-like 5): acts upstream of or within, TAS PMID:10956643
- Lamb2 (laminin, beta 2): acts upstream of or within, IGI with Matn2 PMID:19295126 | involved in, IBA
- Ephb2 (Eph receptor B2): acts upstream of or within, IDA PMID:11532925 | involved in, IMP PMID:10839360; IMP PMID:8947026; IBA
- Sema3a (sema domain, immunoglobulin domain (Ig), short basic domain, secreted, (semaphorin) 3A): acts upstream of or within, IDA (occurs in dorsal root ganglion) PMID:12435358; IMP (occurs in lower jaw molar) PMID:15604101; IDA PMID:15814794; IDA PMID:15869472; 4 more | involved in, IEA
- Epha8 (Eph receptor A8): involved in, IMP PMID:9214628; IBA
- Wnt5a (WNT family member 5A): involved in, IDA (occurs in dopaminergic neuron; occurs in midbrain) PMID:21483795
- Usp33 (ubiquitin specific peptidase 33): involved in, IMP PMID:19706539
- Bdnf (brain derived neurotrophic factor): acts upstream of or within, IMP (occurs in inner ear vestibular component) PMID:15014133
- Enah (ENAH actin regulator): acts upstream of or within, IMP PMID:10069337; IGI with Vasp (occurs in future spinal cord) PMID:15371503; IGI with Vasp (occurs in telencephalon) PMID:15371503; IMP (occurs in optic chiasma) PMID:15371503 | involved in, IBA
- Smad4 (SMAD family member 4): acts upstream of or within, IMP (occurs in brainstem nucleus) PMID:21300867
- Nfasc (neurofascin): acts upstream of or within, IDA PMID:15479642 | involved in, IBA
- Flrt3 (fibronectin leucine rich transmembrane protein 3): acts upstream of or within, ISO PMID:21673655 | involved in, IMP PMID:24560577
- Gli2 (GLI-Kruppel family member GLI2): acts upstream of or within, IMP (occurs in future spinal cord) PMID:10409510; IMP (occurs in hindbrain) PMID:10409510
- Ednra (endothelin receptor type A): involved in, IMP (occurs in carotid artery) PMID:18401410; IMP PMID:30735130
- Hmcn2 (hemicentin 2): involved in, IEA
- Arhgap35 (Rho GTPase activating protein 35): involved in, IDA PMID:11283609
- Draxin (dorsal inhibitory axon guidance protein): involved in, IMP PMID:19150847; IEA; IBA
- Efna2 (ephrin A2): involved in, IBA; IEA
- Vax1 (ventral anterior homeobox 1): acts upstream of or within, IMP PMID:10601035
- Rac1 (Rac family small GTPase 1): acts upstream of or within, IMP (occurs in cerebral cortex) PMID:17409253; IMP (occurs in corpus striatum) PMID:17409253
- Artn (artemin): acts upstream of or within, IDA PMID:12160745; IMP PMID:12160745
- Ext1 (exostosin glycosyltransferase 1): acts upstream of or within, IGI with Slit2 PMID:14605369; IMP PMID:14605369; IMP (part of neuron development) PMID:21743013 | acts upstream of or within positive effect, IMP PMID:14605369
- B4gat1 (beta-1,4-glucuronyltransferase 1): acts upstream of or within, IMP (occurs in parasympathetic nerve) PMID:23217742
- Ephb1 (Eph receptor B1): acts upstream of or within, IDA PMID:11532925; IMP (occurs in optic tract) PMID:12971893; IMP PMID:16701205; IMP (occurs in glutamatergic neuron; occurs in anterior commissure) PMID:24997765 | involved in, IBA
- Ephb3 (Eph receptor B3): acts upstream of or within, IDA PMID:11532925 | involved in, IMP PMID:10839360; IMP PMID:8947026; IBA
- Or10a4 (olfactory receptor family 10 subfamily A member 4): acts upstream of or within, IGI with Ttc8 PMID:21646512
- Gbx2 (gastrulation brain homeobox 2): acts upstream of or within, IMP PMID:11967891
- Runx3 (runt related transcription factor 3): acts upstream of or within, IMP (occurs in dorsal root ganglion) PMID:12352981; IMP (occurs in skeletal musculature) PMID:12352981
- Matn2 (matrilin 2): acts upstream of or within, IGI with Lama2 PMID:19295126; IGI with Lamb2 PMID:19295126
- Ece1 (endothelin converting enzyme 1): involved in, IMP PMID:30735130
- Ntrk1 (neurotrophic tyrosine kinase, receptor, type 1): involved in, ISO; IEA
- Pou4f2 (POU domain, class 4, transcription factor 2): acts upstream of or within, IMP (occurs in retina) PMID:11163266
- Tubb3 (tubulin, beta 3 class III): involved in, IMP PMID:20074521; IMP PMID:28483977; IBA; IEA; 1 more
- Efnb3 (ephrin B3): acts upstream of or within, IMP PMID:11731465; IMP PMID:12649481 | involved in, IBA
- Vasp (vasodilator-stimulated phosphoprotein): acts upstream of or within, IGI with Enah (occurs in future spinal cord) PMID:15371503; IGI with Enah (occurs in telencephalon) PMID:15371503 | involved in, IBA
- Tgfb2 (transforming growth factor, beta 2): acts upstream of or within, IMP (occurs in 4th arch artery) PMID:15528466
- Efna5 (ephrin A5): acts upstream of or within, IMP (occurs in accessory olfactory bulb) PMID:11222144; IDA PMID:9614241 | involved in, IBA
- Apbb1 (amyloid beta precursor protein binding family B member 1): acts upstream of or within, IGI with Apbb2 (occurs in cerebral cortex) PMID:16407979
- Pgrmc1 (progesterone receptor membrane component 1): involved in, IEA
- Epha5 (Eph receptor A5): involved in, IDA PMID:12124402; IEA
- B3gnt2 (UDP-GlcNAc:betaGal beta-1,3-N-acetylglucosaminyltransferase 2): acts upstream of or within, IMP (occurs in olfactory epithelium) PMID:15728829; IMP (occurs in main olfactory bulb) PMID:15728829; IMP (occurs in vomeronasal sensory neuron) PMID:23006775
- Reln (reelin): acts upstream of or within, IMP (occurs in cerebral cortex) PMID:16324103
- Nog (noggin): acts upstream of or within, IMP (occurs in dorsal root ganglion) PMID:12435358; IMP (occurs in cranial nerve) PMID:12435358; IMP (occurs in forelimb) PMID:12435358
- Nrp2 (neuropilin 2): acts upstream of or within, IMP (occurs in sympathetic ganglion) PMID:15814794 | involved in, IEA; IBA
- Boc (BOC cell adhesion associated, oncogene regulated): acts upstream of or within, IMP PMID:17086203; ISO PMID:17086203 | involved in, IBA
- Etv1 (ets variant 1): acts upstream of or within, IMP PMID:10850491
- Dlx5 (distal-less homeobox 5): acts upstream of or within, IMP (occurs in olfactory lobe) PMID:17804636
- Edn3 (endothelin 3): involved in, IMP (occurs in carotid artery) PMID:18401410
- Dcc (DCC netrin 1 receptor): involved in, IBA; ISO
- Flrt2 (fibronectin leucine rich transmembrane protein 2): acts upstream of or within, IGI with Unc5d PMID:21673655
- Ptpro (protein tyrosine phosphatase receptor type O): involved in, IMP PMID:19800005; IBA
- Nkx2-1 (NK2 homeobox 1): acts upstream of or within, IMP (occurs in telencephalon) PMID:11830575; IMP (occurs in hypothalamus) PMID:11830575
- Mapk8ip3 (mitogen-activated protein kinase 8 interacting protein 3): acts upstream of or within, IMP (occurs in thalamus) PMID:15572149; IMP (occurs in cerebral cortex) PMID:15572149; IMP (occurs in optic nerve) PMID:15572149; IMP (occurs in hippocampus) PMID:15572149
- Ulk1 (unc-51 like kinase 1): acts upstream of or within, IMP PMID:29099309
- Klf7 (Kruppel-like transcription factor 7 (ubiquitous)): acts upstream of or within, IMP PMID:15964824
- Pax6 (paired box 6): acts upstream of or within, IMP PMID:11967891; IMP (occurs in forebrain) PMID:14586016
- Cdk5r1 (cyclin dependent kinase 5, regulatory subunit 1): involved in, IMP PMID:10545161; IBA
- Lgi1 (leucine-rich repeat LGI family, member 1): involved in, IEA; ISO
- Nrcam (neuronal cell adhesion molecule): involved in, IDA PMID:12182881; IBA
- Unc5a (unc-5 netrin receptor A): involved in, ISO
- Wnt3a (WNT family member 3A): acts upstream of or within, IDA PMID:18716223
- Dscam (DS cell adhesion molecule): involved in, IDA PMID:22685302; IGI with Unc5c PMID:22685302; IBA
- Dvl1 (dishevelled segment polarity protein 1): acts upstream of or within, IDA PMID:18716223
- Robo2 (roundabout guidance receptor 2): acts upstream of or within, IMP (occurs in neural tube lateral wall) PMID:15091338 | involved in, ISO
- Ulk2 (unc-51 like kinase 2): acts upstream of or within, IMP PMID:29099309
- Csf1r (colony stimulating factor 1 receptor): involved in, IMP (occurs in corpus callosum) PMID:22542597
- Slit1 (slit guidance ligand 1): acts upstream of or within, IGI with Slit2 PMID:11804571; IGI with Ntn1 PMID:12051827; IDA PMID:12954717; IGI with Slit3 (occurs in spinal cord) PMID:15091338; 1 more | involved in, IBA; IEA; ISO
- Bmp7 (bone morphogenetic protein 7): acts upstream of or within, IDA PMID:12741987
- Sema3f (sema domain, immunoglobulin domain (Ig), short basic domain, secreted, (semaphorin) 3F): acts upstream of or within, IDA (occurs in dorsal root ganglion) PMID:12435358; ISO PMID:15814794 | involved in, IBA; IEA
- Slit3 (slit guidance ligand 3): acts upstream of or within, IDA PMID:12954717 | involved in, IBA; IEA; ISO
- Sema4f (sema domain, immunoglobulin domain (Ig), TM domain, and short cytoplasmic domain): involved in, IBA; ISO; IEA
- Robo1 (roundabout guidance receptor 1): acts upstream of or within, IMP (occurs in future spinal cord) PMID:15084255; IMP (occurs in neural tube floor plate) PMID:15091338 | involved in, IEA; ISO

Genes annotated directly: involved in, IBA (64):
Mycbp2, Efna1, Sema6d, Sema3g, Epha10, Kalrn, Ric1, Lamc2, Sema4c, Sema4b, Dscaml1, Lgr4, Ntn4, Sema4d, Sema4a, Myot, Notch1, Ptprj, Sema7a, Ptprh, Lama3, Tenm4, Lamc1, Emb, Lama1,
Neo1, Trio, Tenm2, Lamb1, Nexn, Efna4, Sema3b, Megf9, Sema3e, Tenm1, Lama5, Cdk5r2, Lamc3, Ephb6, Cntn1, Arhgef25, Ppp1r8, Epha3, Rtn4r, Tenm3, Notch3, Lamb3, Cyfip1, Rtn4rl1, Mypn,
Cntn5, Cyfip2, Nptn, Prtg, Igfals, Bsg, Cxcl12, Efnb2, Sema3d, Sema4g, Dag1, Sema5b, Cntn6, Efna3

Further genes annotated to more specific terms (58):
Kif5c, Ark2c, Ptch1, Isl1, Cdk5, Rpl24, Lhx3, Fgf8, Mir376a, Ntn3, Mnx1, Zic2, Lhx1, Hoxa2, Mir200b, Gdnf, Diaph1, Fzd3, Nfib, Mir9-2, Foxg1, Mir200a, Lhx4, Egr2, Ncam1,
Chn1, Lhx9, Pou4f3, Erbb2, Mir9-3, Ptprm, Bmpr1b, Celsr3, Rac3, Gbx1, Lmo4, Ndp, Ntn5, Lrp2, Adam17, Pcdhac2, Lrp1, Etv4, Wnt7b, Hoxa1, App, Isl2, Cxcr4, Evx1, Foxp1,
Nell2, Mir9-1, Mir200c, Vangl2, Smo, Diaph2, Vegfa, Bcl11b
